Gene set: cellular response to organic substance (GO:0071310)
Species: Saccharomyces cerevisiae
Database: YeastEnrichr library GO Biological Process 2018
Set type: genes annotated to a Gene Ontology biological process

Genes (13):
SMK1, GRR1, SLT2, YPK1, UFO1, AZF1, KSS1, FKH1, FUS3, UCC1, BOP3, MSN2, HRT3
